Organism: Homo sapiens
Source: DGIdb

Targets (5):
- CA1 (carbonic anhydrase 1): inhibitor; ChEMBL, GuideToPharmacology
- CYP1A2 (cytochrome P450 family 1 subfamily A member 2): DTC
- CYP2C9 (cytochrome P450 family 2 subfamily C member 9): DTC
- CYP2D6 (cytochrome P450 family 2 subfamily D member 6 (gene/pseudogene)): DTC
- CYP3A4 (cytochrome P450 family 3 subfamily A member 4): DTC

Compound: METHOCARBAMOL
